Relations of Homo sapiens PPARGC1B in curated interaction databases, through Pathway Commons

PPARGC1B interacts with DNAJC10 (IntAct/BioGRID) [PMID 28514442, 33961781]; ESR1 (IntAct/BioGRID) [PMID 11854298, 17631495]; ESRRA (BioGRID) [PMID 33450359]; ESRRG (IntAct/BioGRID) [PMID 12470660, 20211142, 33961781]; FOXA2 (BioGRID) [PMID 16459311]; H1-1 (IntAct/BioGRID) [PMID 30021884]; HCFC1 (IntAct) [PMID 20211142]; HNF4A (BioGRID) [PMID 11733490]; HNRNPL (BioGRID) [PMID 28611215]; NR1H2 (BioGRID) [PMID 22969086]; PARP1 (IntAct/BioGRID) [PMID 30021884]; PIAS1 (BioGRID) [PMID 22969086]; PNKD (IntAct/BioGRID) [PMID 26186194, 28514442]; PPARA (IntAct/BioGRID) [PMID 11733490, 21775429]; PPARG (BioGRID) [PMID 25985799]; SRC (BioGRID) [PMID 17631495]; SYVN1 (BioGRID) [PMID 25698262]; THRB (BioGRID) [PMID 11733490]; TRIM25 (BioGRID) [PMID 29117863]; VIRMA (BioGRID) [PMID 29507755]; YTHDC1 (BioGRID) [PMID 34048709]; ZBTB9 (IntAct/BioGRID) [PMID 20211142]; ZFP64 (IntAct/BioGRID) [PMID 20211142]; ZNF200 (IntAct/BioGRID) [PMID 20211142]; ZNF212 (IntAct/BioGRID) [PMID 20211142].
PPARGC1B interacts with ZNF513 (IntAct/BioGRID) [PMID 20211142].